# metanephric nephron development

Organism: Homo sapiens
Source: Gene Ontology annotations
Aspect: biological process
Evidence codes: IEA electronic annotation

The process whose specific outcome is the progression of a nephron in the metanephros over time, from its formation to the mature structure. A nephron is the functional unit of the kidney.

Genes annotated directly (2):
- TFAP2B (transcription factor AP-2 beta): involved in, IEA
- FOXD1 (forkhead box D1): involved in, IEA

Further genes annotated to more specific terms (27):
AQP1 CD34 GDNF GREM1 HES1 HES5 IRX1 IRX2 KIF26B LGR4 LHX1 NPHS2 OSR1 PAX2 PAX8 PDGFB PDGFRA PDGFRB PKD1 PKD2 SALL1 SIX2 SMO SOX8 SOX9
TCF21 WT1

Identifier: GO:0072210
Parent terms: is a nephron development; part of metanephros development
Child terms with annotated genes: metanephric glomerulus development (10); proximal/distal pattern formation involved in metanephric nephron development (2); metanephric nephron morphogenesis (17)
